Organism: Homo sapiens
Source: DisGeNET, all sources
Class: Finding

Score 0.3 or more (5):
ABAT CHRNB2 PMP22 ATXN7 TTPA

Score 0.1 to 0.3 (9):
KIF1A LIFR SCN9A PLA2G6 ELP1 RETREG1 WNK1 ZFHX2 ALG11

Disease: Reflex, Corneal, Decreased
UMLS: C0151572
